# interleukin-3 receptor binding (GO:0005135)

Organism: Mus musculus
Source: miEAA, GO Annotations indirect mature

microRNAs (9):
mmu-miR-224-5p, mmu-miR-297b-3p, mmu-miR-377-3p, mmu-miR-466a-3p, mmu-miR-466d-3p, mmu-miR-466e-3p, mmu-miR-466l-3p, mmu-miR-466q, mmu-miR-467g
